Organism: Homo sapiens
Source: Harmonizome dataset KEGG Pathways
Set type: pathway
Association: protein-pathway associations from curated pathways
Measurement: association by literature curation

Genes (13):
APLP1, BCL2, GFAP, HSPA5, HSPD1, IL6, LAMA1, LAMB1, LAMC1, NFE2L2, PRNP, RPSA, TNF

Set: prion disease
A group of genetic, infectious, or sporadic degenerative human and animal nervous system disorders associated with abnormal PRIONS. These diseases are characterized by conversion of the normal prion protein to an abnormal configuration via a post-translational process. In humans, these conditions generally feature DEMENTIA; ATAXIA; and a fatal outcome. Pathologic features include a spongiform encephalopathy without evidence of inflammation. The older literature occasionally refers to these as unconventional SLOW VIRUS DISEASES. (From Proc Natl Acad Sci USA 1998 Nov 10;95(23):13363-83) (Experimental Factor Ontology, EFO_0004720)
